microRNA set: thrombin-activated receptor signaling pathway (GO:0070493)
Species: Mus musculus
Database: miEAA, GO Annotations indirect mature

microRNAs (25):
mmu-miR-760-5p, mmu-miR-1192, mmu-miR-339-5p, mmu-miR-10a-5p, mmu-miR-301b-3p, mmu-miR-5125, mmu-miR-1971, mmu-miR-292a-5p, mmu-miR-3110-5p, mmu-miR-290a-5p, mmu-miR-5127, mmu-miR-3082-5p, mmu-miR-466i-5p, mmu-miR-34b-5p, mmu-miR-466l-5p, mmu-miR-466k, mmu-miR-706, mmu-miR-495-3p, mmu-miR-1981-5p, mmu-miR-466d-5p, mmu-miR-10b-5p, mmu-miR-150-5p, mmu-miR-684, mmu-miR-362-5p, mmu-miR-223-3p
